Organism: Danio rerio
Source: Alliance of Genome Resources disease annotations
Evidence codes: IEA electronic annotation

Associated genes (1):
- gck (glucokinase (hexokinase 4)): implicated via orthology, IEA based on GCK (Hsa)

Disease: maturity-onset diabetes of the young type 2
A maturity-onset diabetes of the young that has material basis in heterozygous mutation in the GCK gene on chromosome 7p13.
Identifier: DOID:0111100
Synonyms: maturity-onset diabetes of the young, type II; MODY2; MODY, Glucokinase-Related; MODY, type 2; MODY, type II
Parent terms: is a maturity-onset diabetes of the young
